Organism: Xenopus laevis
Source: Gene Ontology annotations
Aspect: biological process
Evidence codes: ISS sequence or structural similarity

Genes annotated directly (1):
- insm1.L (insulinoma associated 1 L homeolog): acts upstream of or within, ISS

GO term: type B pancreatic cell differentiation
The process in which relatively unspecialized cells acquire specialized structural and/or functional features of a type B pancreatic cell. A type B pancreatic cell is a cell located towards center of the islets of Langerhans that secretes insulin.
Identifier: GO:0003309
Synonyms: pancreatic B cell differentiation; pancreatic beta cell differentiation
Parent terms: is a enteroendocrine cell differentiation; part of endocrine pancreas development
